# ASTER

Organism: Homo sapiens
Source: Enrichr library COMPARTMENTS Curated 2025
Set type: proteins located in a subcellular compartment
Resource: https://compartments.jensenlab.org/Search

Genes (9):
- CCSAP (centriole, cilia and spindle associated protein)
- FAM161A (FAM161 centrosomal protein A)
- KIF18A (kinesin family member 18A)
- KIF18B (kinesin family member 18B)
- MAP9 (microtubule associated protein 9)
- MAPRE1 (microtubule associated protein RP/EB family member 1)
- MAPRE3 (microtubule associated protein RP/EB family member 3)
- NUMA1 (nuclear mitotic apparatus protein 1)
- PAFAH1B1 (platelet activating factor acetylhydrolase 1b regulatory subunit 1)
